Set: vpreb3
Species: Homo sapiens
Database: Harmonizome dataset GeneRIF Biological Term Annotations
Description: pre-B lymphocyte 3. The protein encoded by this gene is the human ortholog of the mouse VpreB3 (8HS20) protein, is thought to be involved in B-cell maturation, and may play a role in assembly of the pre-B cell receptor (pre-BCR). While the role of this protein in B-cell development has not yet been elucidated, studies with the chicken ortholog of this protein have found that when overexpressed, this protein localizes to the endoplasmic reticulum. The mouse ortholog of this protein has been shown to associate with membrane mu heavy chains early in the course of pre-B cell receptor biosynthesis. Expression of this gene has been observed in some lymphomas. [provided by RefSeq, Apr 2015] (NCBI Entrez Gene Database, 29802)
Set type: biological term
Association: gene-biological term associations from literature-supported statements describing functions of genes
Measurement: association by literature curation

Genes (3):
MYC, ID3, VPREB3
